Organism: Rattus norvegicus
Source: Gene Ontology annotations
Aspect: biological process
Evidence codes: IDA direct assay; IEA electronic annotation; ISO sequence orthology; ISS sequence or structural similarity

Genes annotated directly (6):
- Sox11 (SRY-box transcription factor 11): involved in, ISS; IEA; ISO
- Mir93 (microRNA 93): acts upstream of, ISO
- Ngf (nerve growth factor): involved in, IDA PMID:18846328
- Hmga2 (high mobility group AT-hook 2): acts upstream of or within, ISO | involved in, ISS; IEA; ISO
- Mir320a (microRNA 320a): acts upstream of or within, ISO | involved in, IEA
- Mir702 (microRNA 702): involved in, IEA

Genes annotated directly: involved in, ISO (7):
Epcam, Gja1, Hdac5, Hnrnpu, Kdm1a, Nanog, Taf4b

Genes annotated directly: involved in, IEA; ISO (4):
Nr2e1 Ptprc Sirt6 Tert

Genes annotated directly: acts upstream of or within, ISO (5):
Dppa2, Mir205, Nfya, Setd1a, Tbx3

Further genes annotated to more specific terms (15):
Bmp4, N4bp2l2, Mir378, Vegfc, Tgfb1, Ccne1, Kat7, Atxn1l, Fermt2, Ltbp3, Prnp, Kitlg, Cxcl1, Thpol1, Tgfbr1

GO term: positive regulation of stem cell proliferation
Any process that activates or increases the frequency, rate or extent of stem cell proliferation.
Identifier: GO:2000648
Parent terms: is a positive regulation of cell population proliferation; is a regulation of stem cell proliferation
Regulates: positively regulates stem cell proliferation
Child terms with annotated genes: positive regulation of hematopoietic stem cell proliferation (6); positive regulation of mesenchymal stem cell proliferation (9)
